microRNA set: NFATC3
Species: Homo sapiens
Database: miEAA, TransmiR Transcription factors precursor

microRNAs (7):
hsa-mir-24-2, hsa-mir-26a-1, hsa-mir-23a, hsa-mir-26b, hsa-mir-26a-2, hsa-mir-27a, hsa-mir-199b
